Gene list: Fracture of ankle and foot
Species: Homo sapiens
Database: Enrichr library PheWeb 2019
Set type: genes mapped to variants associated with a trait
Resource: http://pheweb.sph.umich.edu/

Genes (30):
- ADGRA3 (adhesion G protein-coupled receptor A3)
- IPCEF1 (interaction protein for cytohesin exchange factors 1)
- PRSS36 (serine protease 36)
- C16orf95 (chromosome 16 open reading frame 95)
- PARD3 (par-3 family cell polarity regulator)
- TMEM242 (transmembrane protein 242)
- HHIP (hedgehog interacting protein)
- ANAPC10 (anaphase promoting complex subunit 10)
- HOMER2 (homer scaffold protein 2)
- RASGRP1 (RAS guanyl releasing protein 1)
- CTNNA1 (catenin alpha 1)
- OTUD4 (OTU deubiquitinase 4)
- CLEC12B (C-type lectin domain family 12 member B)
- MBTPS2 (membrane bound transcription factor peptidase, site 2)
- VPS41 (VPS41 subunit of HOPS complex)
- NPHP1 (nephrocystin 1)
- FAM227B (family with sequence similarity 227 member B)
- KIF13A (kinesin family member 13A)
- GYPA (glycophorin A (MNS blood group))
- TRPM1 (transient receptor potential cation channel subfamily M member 1)
- SEMA4B (semaphorin 4B)
- PRAG1 (PEAK1 related, kinase-activating pseudokinase 1)
- JAKMIP1 (janus kinase and microtubule interacting protein 1)
- CDC5L (cell division cycle 5 like)
- TEC (tec protein tyrosine kinase)
- TSLIG3B (tRNA splicing ligase complex subunit 3B)
- SPP1 (secreted phosphoprotein 1)
- POU6F2 (POU class 6 homeobox 2)
- AFF2 (ALF transcription elongation factor 2)
- STX1B (syntaxin 1B)
